Disease: Familial avascular necrosis of femoral head
Species: Homo sapiens
Database: Orphanet rare diseases and associated genes
Description: Avascular necrosis of femoral head (ANFH) is a severely disabling disease characterised by progressive groin pain, a limping gait, leg length discrepancy, collapse of the subchondral bone, limitation of hip function and eventual degeneration of the hip joint requiring total hip arthroplasty.
Identifier: ORPHA:86820
Parent terms: is a Type 2 collagen-related bone disorder; is a Avascular necrosis of genetic origin; is a Primary avascular necrosis

Associated genes (2):
- TRPV4 (transient receptor potential cation channel subfamily V member 4): disease-causing germline mutation(s) (gain of function), PMID:27330106
- COL2A1 (collagen type II alpha 1 chain): disease-causing germline mutation(s), PMID:15930420
